# proton binding

Organism: Sus scrofa
Source: Gene Ontology annotations
Aspect: molecular function
Evidence codes: IDA direct assay; NAS non-traceable author statement

Binding to proton.

Complexes and other annotated entities (2):
- Hydrogen:potassium-exchanging ATPase complex: enables, IDA PMID:23091039
- Sodium:potassium-exchanging ATPase complex, FXYD2 variant: enables, NAS PMID:24688018

Identifier: GO:1901691
Synonyms: hydrogen ion binding
Parent terms: is a cation binding
